Organism: Homo sapiens
Source: Harmonizome dataset GO Biological Process Annotations 2025
Set type: biological process
Association: gene-biological process associations from curated gene annotations
Measurement: association by literature curation

Genes (35):
AKT1 AKT2 APP AVPR1B CD244 EGF GAPDHS GPLD1 HIF1A IFNG IGF1 INS INSR IRS1 IRS2 MIA3 MLST8 MLXIPL MTOR NFKB1 P2RX7 PDGFB PMAIP1 PRKAA1 PRKAA2
PRXL2C PSEN1 PTH1R PTRH2 RPTOR SLC45A3 SLC4A4 SNCA UCHL1 ZBTB20

Set: positive regulation of carbohydrate metabolic process
Any process that activates or increases the frequency, rate or extent of the chemical reactions and pathways involving carbohydrate. (Gene Ontology, GO_0045913)
Link: http://amigo.geneontology.org/amigo/term/GO:0045913
